Organism: Homo sapiens
Source: Gene Ontology annotations
Aspect: cellular component
Evidence codes: IDA direct assay; IEA electronic annotation; ISS sequence or structural similarity

Genes annotated directly (3):
- ABCA3 (ATP binding cassette subfamily A member 3): located in, IDA PMID:11940594; IDA PMID:16959783; IEA
- LAMP3 (lysosome associated membrane protein 3): located in, ISS
- TMEM63B (transmembrane protein 63B): located in, IDA PMID:38127458

GO term: alveolar lamellar body membrane
The lipid bilayer surrounding an alveolar lamellar body, a specialized secretory organelle found in type II pneumocytes and involved in the synthesis, secretion, and reutilization of pulmonary surfactant.
Identifier: GO:0097233
Parent terms: is a lamellar body membrane; part of alveolar lamellar body
